Organism: Mus musculus
Source: miEAA, miRWalk GO mature

microRNAs (8):
mmu-miR-15a-5p, mmu-miR-136-5p, mmu-miR-324-3p, mmu-miR-7b-5p, mmu-miR-9-5p, mmu-miR-541-5p, mmu-miR-181a-5p, mmu-miR-223-3p

microRNA set: GO0042800 histone methyltransferase activity h3 k4 specific
